Organism: Homo sapiens
Source: miEAA, miRPathDB GO Biological process mature

microRNAs (4):
hsa-miR-1-5p, hsa-miR-145-5p, hsa-miR-212-3p, hsa-miR-378a-3p

microRNA set: positive regulation of CREB transcription factor activity
